# methyltransferase cap1 activity

Organism: Xenopus laevis
Source: Gene Ontology annotations
Aspect: molecular function
Evidence codes: IEA electronic annotation; ISS sequence or structural similarity

Catalysis of the reaction: a 5'-end (N(7)-methyl 5'-triphosphoguanosine)-ribonucleoside in mRNA or snRNA + S-adenosyl-L-methionine = a 5'-end (N(7)-methyl 5'-triphosphoguanosine)-(2'-O-methyl-ribonucleoside) in mRNA or snRNA + S-adenosyl-L-homocysteine + H+. This activity catalyzes the methylation of the ribose on the first transcribed nucleotide of mRNAs and snRNAs.

Genes annotated directly (2):
- cmtr1.L (cap methyltransferase 1 L homeolog): enables, IEA
- cmtr1.S (cap methyltransferase 1 S homeolog): enables, IEA; ISS

Identifier: GO:0004483
Parent terms: is a O-methyltransferase activity; is a RNA methyltransferase activity
